Organism: Homo sapiens
Source: ChEA3 tissue library, liver
Content: genes co-expressed with the factor in samples of this tissue

Co-expressed genes (300):
RPL18AP3, FATE1, RP11-59O2.1, RP11-639F1.2, AF003529.2, RP3-437C15.1, AC125238.3, AC090954.5, RP11-724O16.1, ALDH7A1P4, RP1-52J10.9, RP1-159A19.3, RPS4XP11, LHX1, RP11-160N1.11, AL109927.1, RP5-1068H6.1, HSPB1P1, RP11-397A15.4, LA16C-360H6.2, RP1-203P18.1, HNRNPA3P3, TEX44, RPL39P3, CTC-512J14.1,
XXBAC-B562F10.12, RP11-467L13.4, TRIB2, U82670.9, RPL6P5, LCE3A, RP11-96L14.8, SAMD7, OR6B1, MESTP4, KRT74, RP11-281O15.7, CYP4F33P, TEKT2, RP11-1166P10.1, ABCD1P2, VN1R91P, AC097533.1, MRPL40P1, OR13Z2P, CH17-39B16.2, DCDC2C, RP11-90D4.4, RPL35AP, TCF15,
TREX2, RANP4, ATP6V1G1P3, LRRC9, CTC-436P18.5, RP11-428P16.2, SAPCD1, RP11-746P2.3, AC066692.3, RPL23AP6, METAP1D, RPS3AP1, CFAP73, MTND1P28, RP11-40C6.2, CACNB4, WNT16, PNMA3, PLD2, RPL3P4, GPR3, SAGE2P, VTI1BP3, LDOC1, GLUD2,
AC011290.5, KPRP, AC016700.6, AC090286.2, RHBG, KCNJ10, HS6ST1, PLSCR5, RP11-351O1.3, CSN2, GLRXP1, PHYHIPL, CHRND, RP1-180M12.1, RP4-635E18.9, OR2C1, ADH5P4, RP11-130L8.3, HAUS7, CYCSP51, ROM1, NPIPA2, RP11-374M1.9, RPL27AP, RP11-88H1.1,
AC005682.6, RP11-569G9.7, AC005251.3, AC138028.1, UGGT1, RP3-417G15.1, FUNDC2P4, MEX3A, RP11-100G15.7, COX17P1, ZNF602P, RP11-452N17.1, HNRNPA3P6, RPS7, SALL4P7, RBMS1, AC108448.2, RP11-846F4.10, MRPS18CP6, RP11-583F2.6, KRTAP10-2, OLIG3, AC005517.3, RP11-697E2.10, RP11-416A17.1,
ASS1P12, FAM180A, C1QTNF4, AC079741.2, ATP6V0CP1, RP11-357K9.2, RP13-685P2.7, DENND2A, THSD7B, ATP6V1B1, CARM1LP, TPT1P9, ARR3, RP1-138B7.4, RP11-49C9.2, ENPP3, ZNF474, GAPDHP22, MTCO2P11, RP13-128O4.3, IGFBPL1, DCAF12L2, RP11-305M3.2, DBIP2, TARBP1,
AC010468.1, RAB41, MSH5, TPT1P6, RP4-655L22.4, RP11-565J7.1, OR52B3P, IGLVIVOR22-1, RP11-17G11.1, ARHGAP23P1, RP11-432N13.2, NPFF, SPDYE19P, MYH3, HMGN2P15, DKK1, DNAJC12, RPL39P34, MYCN, HFM1, EOGT, ST8SIA3, AC009474.2, TIGD4, U82671.8,
RP11-51L5.2, CABCOCO1, GPR45, HSPE1P5, DLX1, RP11-462B18.3, RP11-491H9.4, DPY19L2P4, RPL3P5, CH507-216K13.1, RP11-700P18.2, RPL5P28, DGKZP1, IFT74, PTGES3P1, BTBD10P2, RP4-733B9.1, EEF1B2P3, AC093166.4, RHOBTB1, ZNF385C, RP11-63K6.4, RP11-58H15.3, ZNF180, PPP1R2P6,
RP11-467I20.3, ALLC, RP11-146F11.2, RPRML, EIF4BP4, RP4-706A16.3, UBE2V1P11, AC068134.10, CTB-47B8.1, PAIP1P1, RP1-102E24.6, ZNF449, RPS3AP44, DMRTB1, PITX3, OR4F8P, RP11-599J14.2, RPSAP20, RP11-761N21.2, TMSB4XP1, LDHAL6DP, RBMXP2, ATP2B3, AC079325.5, EIF5AP4,
DNASE2B, DARS1, BCAS2P1, RP11-570J4.1, HMGA1P5, GGTLC1, MAP2K4P1, MTND6P24, AC006026.1, RPL3P13, MTND1P22, EFCAB8, INSRR, CPA5, RP11-79D8.2, VAX2, RPL5P21, MTND3P21, LL0XNC01-240C2.1, RPS4XP23, PAICSP1, RPS3AP9, C16orf96, SYNC, RP11-395I6.1,
YBX1P2, RSL24D1P5, SMOC2, RP11-746M1.8, ESX1, HTATSF1, KLHL10, MRPL3P1, RPS24P8, PLCG1, TRBV4-1, CFAP61, U51561.1, LL0XNC01-16G2.1, RP11-419N10.5, EXOG, DCLRE1CP1, CHST14, CPA1, UTF1, CTAGE7P, PLEKHA3P1, AC010878.3, PRAC1, IGHVII-44-3,
VMA21, RP11-153M7.1, MROH8, KASH5, ZSCAN9, CRYBA1, RP11-83M16.4, CYCSP10, RPL14P3, RP11-585F1.8, TMEM168, AL592183.1, SIRT1, GOLGA6L3P, SNTG1, MTMR1, FGFBP3, KLHL23, CASQ1, GPR119, RP11-481H12.1, CSRNP2, DHX35, AC079781.7, DMRTC1

Transcription factor: NPAS4 (neuronal PAS domain protein 4)
